# glyceraldehyde-3-phosphate dehydrogenase (NAD+) (phosphorylating) activity

Organism: Mus musculus
Source: Gene Ontology annotations
Aspect: molecular function
Evidence codes: IBA biological aspect of ancestor; IDA direct assay; IEA electronic annotation; IMP mutant phenotype; ISO sequence orthology; ISS sequence or structural similarity; TAS traceable author statement

Catalysis of the reaction: D-glyceraldehyde 3-phosphate + phosphate + NAD+ = 3-phospho-D-glyceroyl phosphate + NADH + H+.

Genes annotated directly (4):
- Gapdh (glyceraldehyde-3-phosphate dehydrogenase): enables, IMP PMID:15665293; IDA PMID:176725; IDA PMID:19903941; IDA (part of gluconeogenesis) PMID:28258188; 6 more
- Gapdhrt (glyceraldehyde-3-phosphate dehydrogenase, retrotransposed): enables, IEA; IBA; ISO
- Gapdhrt2 (glyceraldehyde-3-phosphate dehydrogenase, retrotransposed 2): enables, IEA; IBA; ISO
- Gapdhs (glyceraldehyde-3-phosphate dehydrogenase, spermatogenic): enables, IDA (occurs in sperm) PMID:15546993; TAS PMID:15546993; IEA; IBA; 1 more

Identifier: GO:0004365
Parent terms: is a glyceraldehyde-3-phosphate dehydrogenase (phosphorylating, [NAD(P)+] ) activity
